Leukemia_Cortez09_5genes
Homo sapiens, GeneSigDB

Table I. Chromosomal Localization  Mean Standard Deviation (SD)  Range  Percentile 25 (P25)  Median (P50)  and Percentile 75 (P75) of the Expression Values of the Different Drug Resistance Genes in ALL

Tissue: Leukemia
Study organism: Human
Platform: RT-PCR
Source paper: PMID 19672972, Table11

Genes (5):
- ABCG2 (ATP binding cassette subfamily G member 2 (JR blood group))
- ABCB1 (ATP binding cassette subfamily B member 1)
- MVP (major vault protein)
- ABCC1 (ATP binding cassette subfamily C member 1 (ABCC1 blood group))
- ABCC3 (ATP binding cassette subfamily C member 3)
